Cardiovascular Pregnancy Complications
Rattus norvegicus, Rat Genome Database disease ontology annotations

The co-occurrence of pregnancy and a cardiovascular disease. The disease may precede or follow FERTILIZATION and it may or may not have a deleterious effect on the pregnant woman or FETUS.

Identifier: DOID:9008614
Synonyms: Cardiovascular Pregnancy Complication
Parent terms: is a cardiovascular system disease; is a Pregnancy Complications
Evidence codes: ISO sequence orthology

Genes annotated directly (4):
- Tnf (tumor necrosis factor): ISO from CTD PMID:10716473
- Il6 (interleukin 6): ISO from CTD PMID:10716473
- Prl (prolactin): ISO from CTD PMID:18926768
- Fas (Fas cell surface death receptor): ISO from CTD PMID:10716473
